Organism: Homo sapiens
Source: Harmonizome dataset CCLE Cell Line Gene Expression Profiles
Set type: cell line
Association: gene-cell line associations by differential expression of gene across cell lines
Measurement: gene expression by microarray

High expression (465):
OLFM3, SI, GUCA2B, AKR1C4, GLRA2, BRS3, WASHC5, ZNF572, NSMCE2, TRIB1, COL28A1, CCDC181, MTSS1, SYNGR4, AMBN, SQLE, NDUFB9, ROGDI, CYP2B6, RAB26, CACNA2D2, STX1A, WDR72, DEPTOR, ZNF81,
UGT2B15, SHC2, CSMD3, CTXN3, GABRR1, HS3ST5, LINC00410, HS6ST3, NPW, MSRB2, SLC5A12, LRRC28, NXPH1, PVT1, MRPL57, F5, ERBB4, ZNF804A, WDR25, GABRA1, POU1F1, BEST2, SMCO3, CADM2, MEP1B,
RNF32, SYTL5, ETAA1, BRINP3, FAM174A, C1orf53, CENPBD1P, STMN3, ARHGEF9, GABRA6, PRPH, GUCA2A, ADPRHL1, ARX, ANGPTL1, ATOH1, SVOP, BARHL1, NFU1, IFIH1, PITX2, PEX5L-AS2, SCG3, SLC2A13, MICAL2,
NLRP9, PM20D1, FGF9, TPH2, RFX6, CABP7, LOC100505985, GCG, HOXA11, DCHS2, H2BW2, ZNF385B, CCDC158, COL24A1, ACAP3, NNAT, PCDHA5, SULT1E1, POU6F2, CBLN4, FYB2, GNAT3, LRATD2, UCKL1, SHF,
VGF, GLIS2, CAPZB, GPR37, DISP2, GINS1, FLYWCH2, NEB, GJA3, GABRB2, CYP1B1-AS1, HUS1, SLC9B1, ETV1, HNF1A, C1QTNF9, LINC00543, FSTL5, LOC100506016, OTX1, SAP18, SHC4, PSMA7, GZF1, SLC17A4,
HOXA6, PPEF1, DGUOK, YY2, NT5C3A, MICOS10, SST, NDST4, FGL1, GRM5, PDK3, ELAPOR2, PKD1, CHRM3, FSD1L, NAV2-AS4, PLEKHH2, RPP25L, EEF1AKMT1, TMEM198, PCDH9, RANBP2, ACMSD, ANXA10, CDC123,
GCHFR, GNGT1, MKLN1, ANKRD30B, PCSK1, FRZB, CYRIA, SCFD2, NANP, SHISA7, LOC441204, LOC100506289, ZXDB, DACH1, TMED6, AKR7A2, MTERF4, DMXL2, KCNJ3, GABRA5, PCK1, UBN1, LOC100506557, TTC8, GNAI1,
GNG2, RAB3C, FAM13A, HSPA14, DNAJA3, FAP, CHN2, EHBP1, GLYR1, RYR2, KLB, RAP1GAP, GPRC6A, SNX7, LHX9, PRKAB1, COL14A1, DCTN3, DCTN5, CLTRN, PTGER2, ZNF174, RPL13P5, RBFOX1, SMCR5,
DYRK4, PDE4C, ASPA, ALB, NXT1, SP5, YAE1, MTHFD1, EYS, HEATR3, TRIM15, CSTF1, SLC26A7, PIGF, AKR7A3, GAS2, TTLL6, HSD17B10, SMAD9, PRRT2, PHEX, RNF32-DT, NCAM1, EML5, GPBAR1,
HHIPL2, POLE4, HAO1, CBLN1, ZNF219, NHERF2, VSNL1, STMN2, HOXA10, SRD5A1, ZNHIT6, EHHADH, FAXDC2, ENTPD5, CACNA1H, IL17RE, GSTA3, CDHR5, PTGDR2, IL17D, LUZP2, CEP126, MINDY3, MPHOSPH10, RPGR,
LOC100506236, CUL2, HOXA-AS3, LGI1, DCDC1, BEX5, TRPC3, TMEM63C, IGHV1-2, PHKB, FFAR2, C16orf54, FRK, LOC100289098, ATG2B, KBTBD2, CHGB, STXBP4, DNAJC12, HAPLN1, IFT140, CRYZ, TMPRSS3, DISP1, DYNLT3,
WDR64, NKAIN3, SPATA16, AMER3, GSTA1, LDAH, CD36, TMEM17, NUDT5, ABCA3, AGR2, PSPC1, CLCN4, SCP2, CFAP65, EML4, SERPINA10, ARB2A, POLE2, DLX1, XCL1, H2BC17, KLHDC2, SLC44A5, KLHL32,
INSM2, ELAPOR1, MAOB, GALNT8, COXFA4L2, PAQR4, DNAJC22, ANG, PPP3CA, LOC643072, A1CF, UBAP2, H4C8, LRRC31, F9, CKB, IPMK, RAE1, GPR19, LOC145783, NOL6, TTN, CLCN5, MFAP4, OIT3,
GPHN, BPIFB6, ATRAID, DHRS4-AS1, MIR3682, ADH6, VPS37A, WRN, HOXA7, POU5F2, CDK5R2, H2BC6, PBDC1, RNASE4, CXXC4, STAMBP, DLX2, FABP2, FAM182B, NR2F1, UGT2A3, GPR4, HOXA5, ASPHD1, SPEN-AS1,
PRPF18, SLC1A7, TAF3, COMMD10, IFT52, KRT40, ADH5, PPP3R2, NUBP2, MYO1A, CENPO, NUP42, PRODH2, VWA5B2, STK31, PIGH, TBC1D24, TPPP, MYO7A, PPP1R36, PCLO, EPHA4, C3orf80, SKA3, USP39,
CHRM4, SIRT4, FAM219A, TBCK, CPNE4, GC, THTPA, NAPB, LOC400099, PRL, SH2D6, PRPS1, ANKRD30A, TMEM74, H2BC12, GAD2, FGFR2, APOH, PMM2, LDB3, B3GALT2, PBLD, PLAAT1, LTK, KIAA0087,
GHRH, CHRNA3, TDRD3, CARMIL3, HABP2, ZNF688, S100A3, HIGD1A, RAMP1, PRDX4, TMEM88, AMBP, SLC9A2, SOX6, HEATR9, MAP3K5, RALGAPA1, AQP3, KCNH2, TRIM10, DAOA-AS1, USPL1, RPP38, ACTR3B, LRRTM1,
AFM, AKAP7, CUL1, SIGMAR1, KCNH6, ZBTB42, NTPCR, FAM217B, FBXL16, PCDH15, PDXDC1, LOC730236, EPB42, HIRIP3, DCX, PON1, HEPACAM2, SPINK4, PDPK1, UGT2B4, HELQ, ARSB, COPZ1, PSMG3, SOSTDC1,
PRKAA2, AKAP6, LRP1B, H3C2, GLDN, CRYBA2, MS4A8, FLVCR1-DT, GLP2R, MIR7-3HG, POU5F1P3, CISD1, LANCL2, DMD, ASB4

Low expression (202):
ZDHHC5, GABRQ, UBXN1, NLRX1, CC2D1A, DDB1, TFDP2, ADAMTSL3, TMEM138, MS4A15, HS3ST3B1, TMEM258, CPSF7, TP53INP1, PNPLA6, LOC100506083, SDHAF2, ASAH1, CST2, TMX2, CRYGC, TBC1D1, ANKRD28, OSBP, RHBDF1,
MED19, PKIG, TSC1, EEF1D, RETREG3, SLC52A1, INSYN2A, ANKS6, GNA14, TEX56P, CANT1, AGPAT3, KIF2B, UBE2E1, PCDHA2, PANX1, ZBTB22, LITAF, GFI1B, LOC100507330, PLAAT5, ADH1B, TPST2, CSNK2A1, TOPORS,
CHMP1B, MICALL1, ZFP91, NRK, SIGLEC16, MORC1, STPG1, SLC23A1, COMMD7, NPFFR2, OGA, TSNAXIP1, NXNL2, KDM2A, SAR1A, LRRC27, CAGE1, ELOVL3, UHRF2, GRHPR, CLP1, TOR3A, MAF1, TMEM179B, SIK3,
AZIN1, PRPSAP1, UBE2Z, ABCC11, LINC01963, GDPD1, AFAP1L2, PGS1, YIPF1, RB1CC1, ZBTB38, SPAG1, FBXO32, FRS3, SLC35F2, KLF2, SGPL1, PLEKHM3, SCRN2, ZNF426, ZNF555, ZNF784, CD177, MIOX, NTF3,
STK38, ARFGEF1, BEST3, SLC26A1, GFRA3, MROH2A, ADCYAP1R1, SIK1, NDUFS8, RND1, RPS6, ADA, DCAF10, STAT2, FBXO6, HIF1AN, LOC100505774, CNDP1, CCDC91, FLNB, CA3, BNIP2, CCN5, IL9, HLA-DPB1,
ETS1, MORC3, ASB5, PSMB7, DGCR5, LINC00112, LOC285889, PRNT, LOC283194, FLII, ATP1B3, MICA, NUP214, ABRACL, TMEM230, SCAMP4, PNLIPRP2, BRD8, PTPRZ1, TEAD3, GSDMB, NXN, SELENOH, CIDEA, COTL1,
XAB2, MRPL16, C6, KDM4D, NSFL1C, HYDIN, CABIN1, KIF1C, MARK4, BLK, LINC02880, EML3, ANKRD27, ITGAM, TMEM223, DNAJC13, FBXL20, CEBPA, PTTG2, PACRG, ADRA1D, NADSYN1, TBC1D22A, ATP6V0A4, VAV1,
SNX9, INAFM1, BBS1, LRRK2, PLEKHF1, LCAT, LOC100049716, TTC9C, LOC100505515, LOC100289495, CST8, GPLD1, KCTD17, LOC100129550, RMP64, KRT17, OXGR1, RPP30, LEFTY2, IL12B, CD33, IGLV2-14, NPLOC4, ARSA, LOC100129034,
NLRP7, EEIG1

Set: NCIH716
